GO term: late endosome to Golgi transport
Species: Gallus gallus
Database: Gene Ontology annotations
Description: The directed movement of substances from late endosomes to the Golgi.
Identifier: GO:0034499
Synonyms: prevacuolar endosome to Golgi transport; PVE to Golgi transport
Parent terms: is a retrograde transport, endosome to Golgi; is a Golgi vesicle transport
Aspect: biological process
Evidence codes: IBA biological aspect of ancestor; IEA electronic annotation

Genes annotated directly (2):
- GCC2 (GRIP and coiled-coil domain containing 2): involved in, IBA; IEA
- SGSM2 (small G protein signaling modulator 2): involved in, IEA
